GO term: posterior lateral line neuromast hair cell development
Species: Bos taurus
Database: Gene Ontology annotations
Description: The process whose specific outcome is the progression of a posterior lateral line neuromast hair cell over time, from its formation to the mature structure. A neuromast hair cell is a hair cell that acts as a sensory receptor of the neuromast; it is morphologically polarized as a result of the relative position of the single kinocilium and the clusters of stereocilia on its apical surface. Cell development does not include the steps involved in committing a cell to a specific fate.
Identifier: GO:0035677
Parent terms: is a neuromast hair cell development; part of posterior lateral line neuromast hair cell differentiation
Aspect: biological process
Evidence codes: IBA biological aspect of ancestor; IEA electronic annotation

Genes annotated directly (1):
- TMEM132E (transmembrane protein 132E): involved in, IBA; IEA
